GO term: mitochondrial protein quality control
Species: Gallus gallus
Database: Gene Ontology annotations
Description: The chemical reactions and pathways resulting in the breakdown of misfolded proteins in the mitochondrion, which are targeted for degradation.
Identifier: GO:0141164
Parent terms: is a protein quality control for misfolded or incompletely synthesized proteins
Aspect: biological process
Evidence codes: IEA electronic annotation

Genes annotated directly (2):
- AFG1L (AFG1 like ATPase): involved in, IEA
- AFG3L2 (AFG3 like matrix AAA peptidase subunit 2): involved in, IEA
